C3TD-879
Homo sapiens, Probes & Drugs

Targets (5):
- HIPK4 (homeodomain interacting protein kinase 4): biochemical pActivity 5.64
- CIT (citron rho-interacting serine/threonine kinase): inhibitor; biochemical pActivity 7.96; cellular pActivity 8.77
- AAK1 (AP2 associated kinase 1): biochemical pActivity 5.94
- BMP2K (BMP2 inducible kinase): biochemical pActivity 6.04
- MKNK2 (MAPK interacting serine/threonine kinase 2): biochemical pActivity 5.46
